GO term: UDP-glucuronate biosynthetic process
Species: Rattus norvegicus
Database: Gene Ontology annotations
Description: The chemical reactions and pathways resulting in the formation of UDP-glucuronate, a substance composed of glucuronic acid in glycosidic linkage with uridine diphosphate.
Identifier: GO:0006065
Synonyms: UDP-glucuronate anabolism; UDP-glucuronate biosynthesis; UDP-glucuronate formation; UDP-glucuronate synthesis
Parent terms: is a nucleotide-sugar biosynthetic process; is a carboxylic acid biosynthetic process; is a UDP-glucuronate metabolic process
Aspect: biological process
Evidence codes: IEA electronic annotation; ISO sequence orthology; ISS sequence or structural similarity

Genes annotated directly (1):
- Ugdh (UDP-glucose 6-dehydrogenase): involved in, ISS; IEA; ISO
